# RNASEL (ribonuclease L)

Organism: Homo sapiens
Source: KEA3, prePPI library
Content: binding partners predicted by PrePPI

Interacting proteins (347):
RBM4B GABPB1 JAK2 STAT2 IKBKE PLK1 CWC22 APP ANKRD16 ILK ANKRD36C ERBB3 IKBKB NFKB1 NPM1 MIB1 ANKRD63 PRICKLE2 GSK3B ANKHD1 NFKBID ANKRD31 ZDHHC17 UTP14A ANKRD22
BANK1 NOTCH1 ANKLE1 FEM1B UTP14C ANKRD34A GLS TUBB6 UTP15 PLA2G6 ANKS3 IRAK1 ANKDD1A GIT2 TAOK3 FGR ASB4 STK17B FYN ANKRD44 CLPB ANKRD13A PES1 IQGAP1 IFNAR1
ASB18 ANKRD36B BRCA1 ROCK2 ANK1 ERBB2 RB1 ANKRD2 NOTCH3 SGK3 CCNB1 ELAVL1 NFKBIA DCLK1 RNASEL ASB8 JAK1 ANKRD33 ANKRD20A3P SMAD3 ANKS4B TNNI3K ANKRD36 ZC3HAV1 MAPK1
PAK2 PRKACB ELF1 PPP1R13B DGKI SF3A1 ANKRD65 POTEE ANKS6 BCOR RBM4 RPS16 TCF12 SPOP NOTCH2 ANK2 DGKZ TUBA1A NUDT12 ELK4 DAPK2 SNRK RPS7 ACAP2 CASP4
SRPK2 PPP1R27 CSNK1G3 TRANK1 SNCAIP ANKRD34C UTP18 MAPKAPK2 GPANK1 BCORL1 ANKLE2 ANKRD60 SLF1 ANKRD24 PRKAA1 HSPA4 ANKS1A ANKRD55 MAPK6 ASB16 ANKRD12 ANKRD27 AR PPP1R16A KALRN
ANKIB1 RXRA CDK4 YWHAQ LYST ASB15 ASB6 PHAX ERBB4 MPHOSPH8 CASP2 DZANK1 POTEA RPL24 POTEG ANKRD20A2P KANK1 CASP5 IBTK PPP1R16B ANKRD46 CDK11B CASP8 KANK2 ANKRD49
ERN2 ANKRD42 ANKMY2 B2M PRKCB INVS IFNAR2 TRIB1 FEM1C AURKA ARHGEF28 HIPK1 STAT1 ANKFN1 PDPK1 ASAP2 ANKRD35 FANK1 ABTB2 CCND3 RIPK4 CHUK ZDHHC13 WNK2 TNKS
ANKAR PPP1R12A CDKN2D ANKRD54 YWHAE UBC STK38 ASB7 STAT3 BCL3 STK4 ESR1 ESPNL PSMD10 ANKRD17 PRKACA CCND1 CDK6 ANKFY1 SUV39H1 ASPG RBPJ LRRK1 ANKEF1 TGFBR2
CASKIN2 CAMTA2 TANC1 PRKCA ASB14 POTEJ RELA PML IFIH1 NEK3 RPS6KB1 GABPB2 EHMT1 CDKN2A TRNT1 RPS24 TNKS2 ROCK1 TRIM22 ESPN SCYL3 AGAP6 ACAP1 ANK3 TGFBR1
STK38L TSC1 ANKRD20A8P MAPK7 AGAP2 ANKRD20A5P RPS6 ABCE1 ASB13 CSNK1A1 OSBPL1A ANKRD61 CSNK2A1 SOWAHB NOTCH4 CASP3 SOWAHD KIF23 WDR36 NFKB2 CLIP4 PRP4K ASAP1 ANKRD20A1 ANKRA2
RIPK2 CBL NLK ASZ1 ANKRD11 MAPK14 ANKRD28 YWHAB ANKRD45 ANKRD66 ANKRD13C SCYL2 POTEI ANKDD1B AKT1 TLK1 ASB5 RPS14 UTP23 EHMT2 PAN3 NFKBIB CDKN2B PSKH2 EGFR
RAI14 GIT1 ANKRD20A4P ANKRD18B FYB1 TBK1 CAMTA1 MIB2 LYN ANKRD30B MAPK3 HNRNPA3 SHANK3 TEC AGGF1 ANKRD10 HECTD1 ANKRD34B ANKRD52 ASB10 ANKRD13B KIDINS220 POTEF TUBB2A DAPK1
SNW1 ASB1 AKT3 TP53 CASP1 CASP9 KRIT1 ANKRD26 SIRT1 ANKRD40 PRICKLE1 ANKRD29 ANKRD50 CASP14 LRRK2 ANKS1B IRAK3 POTEH PPP1R12B TRPA1 ANKRD30A ANKRD7 ANKRD18A HCK ATM
ANKRD19P TUBB4B EP300 TRIM28 ANKRD37 TRIM5 TBL3 ABTB1 ASB3 SRC FEM1A TANC2 ERN1 POTEM NFKBIZ EIF2AK2 TRIM11 ANKRD6 HACE1 RPS6KA1 BARD1 ANKK1
